alcohol-forming long-chain fatty acyl-CoA reductase (NADP+) activity
Xenopus tropicalis, Gene Ontology annotations

Catalysis of the reaction: a long-chain fatty acyl-CoA + 2 H+ + 2 NADPH = a long-chain primary fatty alcohol + CoA + 2 NADP+. A long-chain fatty acid has an aliphatic tail containing 13 to 22 carbons.

Identifier: GO:0102965
Parent terms: is a oxidoreductase activity, acting on the aldehyde or oxo group of donors, NAD or NADP as acceptor
Aspect: molecular function
Evidence codes: IEA electronic annotation

Genes annotated directly (1):
- far1 (fatty acyl-CoA reductase 1): enables, IEA
